PTPRA
Homo sapiens, miEAA, NPInter mature

microRNAs (65):
hsa-miR-125a-3p hsa-miR-183-3p hsa-miR-7153-5p hsa-miR-1202 hsa-miR-516b-3p hsa-miR-643 hsa-miR-29a-3p hsa-miR-128-3p hsa-miR-940 hsa-miR-4251 hsa-miR-198 hsa-miR-2113 hsa-miR-148a-3p hsa-miR-296-3p hsa-miR-146a-3p hsa-miR-143-3p hsa-miR-449c-3p hsa-miR-1303 hsa-miR-1301-3p hsa-miR-4326 hsa-miR-149-3p hsa-miR-4270 hsa-miR-30c-1-3p hsa-miR-670-3p hsa-miR-3186-3p
hsa-miR-4269 hsa-miR-1299 hsa-miR-221-3p hsa-miR-218-1-3p hsa-miR-3120-3p hsa-miR-1227-3p hsa-miR-636 hsa-miR-4268 hsa-miR-196a-3p hsa-miR-520f-3p hsa-miR-3154 hsa-miR-671-3p hsa-miR-1911-3p hsa-miR-29b-2-5p hsa-miR-1200 hsa-miR-3119 hsa-miR-3144-3p hsa-miR-4302 hsa-miR-4317 hsa-miR-27a-3p hsa-miR-539-5p hsa-miR-196b-3p hsa-miR-138-2-3p hsa-miR-34b-3p hsa-miR-3140-3p
hsa-miR-511-5p hsa-miR-302a-3p hsa-miR-1289 hsa-miR-152-3p hsa-miR-148b-3p hsa-miR-877-3p hsa-miR-186-3p hsa-miR-4319 hsa-miR-1238-3p hsa-miR-588 hsa-miR-3065-3p hsa-miR-27b-3p hsa-miR-125b-1-3p hsa-miR-3145-3p hsa-miR-146b-3p
